Organism: Homo sapiens
Source: Human Reference Atlas ASCT+B tables
Organ: allen brain
References: Siletti, Kimberly et al. 2022. "Transcriptomic diversity of cell types across the adult human brain." bioRxiv. https://doi.org/10.1101/2022.10.12.511898; https://doi.org/10.1101/2022.10.12.511898

Gene markers (3):
CTD-2195H9.1, RP11-421N8.3, RP11-412K20.1

Cell type: Amex_155, allen brain
Located in: amygdaloid complex
